microRNA set: RPL22L1
Species: Homo sapiens
Database: miEAA, miRTarBase mature

microRNAs (10):
hsa-miR-548s, hsa-miR-510-3p, hsa-miR-3926, hsa-miR-6500-3p, hsa-miR-6849-3p, hsa-miR-942-3p, hsa-miR-4433a-3p, hsa-miR-3190-5p, hsa-miR-4768-3p, hsa-miR-3614-5p
